Set: ZKSCAN7-AS1
Species: Homo sapiens
Database: Enrichr library lncHUB lncRNA Co-Expression
Set type: genes whose expression correlates most with the named gene across public RNA-seq samples
Resource: https://amp.pharm.mssm.edu/lnchub/

Genes (100):
GRIK5, CADM4, RAB39B, C3orf18, ATP6V0E2, NCAM1, PNMA1, SMARCD3, TLCD5, ASTN1, MAPK8IP1, NIM1K, PEX12, ARNT2, JAM2, PCDHGB3, PPP2R2B, POMGNT2, ZNF583, PCDHGA6, ZNF677, PCDHGA3, ZNF501, FAM168A, PCDHGA12,
ZNF425, IP6K1, PCDHGA4, PCDHGC3, PCDHGA8, PCDHGA9, PCDHGA5, PCDHGC5, FAM229B, SALL2, RAB41, ZDHHC15, PFKM, ZBTB47, PCDHGA11, PCDHGA10, DNAJC18, MORN4, ZKSCAN7, GDF1, PCDHGB2, MIR9-1HG, DCLK2, PCDHGB4, GFAP,
RNF180, CLASP2, RFX4, BAALC, TMEM8B, APBB1, ACYP2, GABARAPL2, PTPRA, PURG, ZNF843, ZNF853, PCDHGC4, UBE2D4, TRIM9, RRAGB, EVI5L, SHISA4, PCDHGA7, ZNF559-ZNF177, CIPC, PCDHGB7, NLGN3, NICN1, DTNA,
PCDHGA1, CACNG7, CDKL3, INSYN1, RFTN2, CERS1, PCDHGA2, HEPACAM, CDIP1, POU6F1, BBS2, LSAMP, IQCK, PCDHGB6, SCHIP1, MEGF8, SYT11, ZNF177, MAGI2, FEZ1, ZNF835, PCDHGB1, GPRC5B, PCDHGB5, TSC22D4
